Organism: Mus musculus
Source: Mouse Genome Informatics, Mammalian Phenotype annotations of single-gene genotypes

Genes whose perturbation gives this phenotype (1):
- tmgc50: tmgc50/tmgc50

Phenotype: dipsosis
excessive desire to drink, or to drink unusual fluids
Identifier: MP:0002119
Synonyms: dipsesis
Parent terms: is a abnormal liquid preference
